Organism: Mus musculus
Source: miEAA, GO Annotations indirect mature

microRNAs (4):
mmu-miR-324-3p mmu-miR-882 mmu-miR-185-5p mmu-miR-3473a

microRNA set: positive regulation of protein-glutamine gamma-glutamyltransferase activity (GO:0150074)
